# integrin mediated signaling pathway

Organism: Rattus norvegicus
Source: Rat Genome Database Pathway Ontology annotations
Evidence codes: IDA direct assay; IMP mutant phenotype; ISO sequence orthology; ISS sequence or structural similarity; TAS traceable author statement

Integrins signal bi-directionally across the plasma membrane and provide an example of mechanotransduction. Inside-out signaling modulates their interaction with ligands to regulate cell adhesion and ECM organization. Ligand binding initiates and shapes many signaling events and links to the cytoskeleton. Via protein clustering and ECM organization integrins synergize with and/or modulate various growth factor pathways. Integrin signaling regulates multiple processes including gene expression, cell proliferation, differentiation and survival.

Genes annotated directly (50):
- Itga7 (integrin subunit alpha 7): IDA PMID:1315319; ISO PMID:17543136
- Itgb6 (integrin subunit beta 6): ISO PMID:17543136; ISS PMID:12297042
- Itgb1 (integrin subunit beta 1): IDA PMID:12639933; ISO PMID:17543136; ISS PMID:9633916
- Itgb4 (integrin subunit beta 4): TAS PMID:8026337; ISO PMID:17543136
- Ilk (integrin-linked kinase): IMP PMID:12629168; ISO PMID:16493410; ISO PMID:8538749
- Lims2 (LIM zinc finger domain containing 2): ISO PMID:16493410
- Itgb3 (integrin subunit beta 3): IDA PMID:12639933; ISO PMID:17543136; ISO PMID:7528107
- Parva (parvin, alpha): ISO PMID:16493410
- Fblim1 (filamin binding LIM protein 1): ISO PMID:23860236
- Itga1 (integrin subunit alpha 1): ISO PMID:17543136; ISS PMID:2380249
- Krit1 (KRIT1, ankyrin repeat containing): ISO PMID:23719537; ISO PMID:23860236
- Flnb (filamin B): ISO PMID:23719537
- Itga11 (integrin subunit alpha 11): ISO PMID:12297042; ISO PMID:17543136
- Tln1 (talin 1): ISO PMID:18363565; ISO PMID:23860236
- Itga3 (integrin subunit alpha 3): ISO PMID:12297042; ISO PMID:17543136
- Itgam (integrin subunit alpha M): ISO PMID:17543136; ISO PMID:34630381
- Itga8 (integrin subunit alpha 8): ISO PMID:17543136; ISO PMID:9054500
- Itga5 (integrin subunit alpha 5): IDA PMID:12821041; ISO PMID:17543136
- Itga9 (integrin subunit alpha 9): ISO PMID:12297042; ISO PMID:17543136
- Ptk2 (protein tyrosine kinase 2): ISO PMID:15108811
- Fabp3 (fatty acid binding protein 3): ISO PMID:23719537
- Tln2 (talin 2): ISO PMID:23860236
- Itga2 (integrin subunit alpha 2): TAS PMID:12941079; ISO PMID:17543136
- Nck2 (NCK adaptor protein 2): ISO PMID:16493410
- Parvb (parvin, beta): ISO PMID:16493410
- Itgad (integrin subunit alpha D): ISO PMID:17543136; ISS PMID:12297042
- Itga10 (integrin subunit alpha 10): ISO PMID:12297042; ISO PMID:17543136
- Parvg (parvin, gamma): ISO PMID:16493410
- Itgae (integrin subunit alpha E): TAS PMID:9394838; ISO PMID:17543136
- Itgb5 (integrin subunit beta 5): ISO PMID:17543136; ISO PMID:8799848
- Sharpin (SHANK-associated RH domain interactor): ISO PMID:23719537; ISO PMID:23860236
- Itgav (integrin subunit alpha V): IDA PMID:12639933; ISO PMID:12297042; ISO PMID:17543136
- Itgb8 (integrin subunit beta 8): ISO PMID:12297042; ISO PMID:17543136
- Itgax (integrin subunit alpha X): ISO PMID:17543136
- Flnc (filamin C): ISO PMID:23719537
- Itgb7 (integrin subunit beta 7): TAS PMID:9233649; ISO PMID:17543136
- Fermt3 (FERM domain containing kindlin 3): ISO PMID:23860236
- Fermt2 (FERM domain containing kindlin 2): ISO PMID:23860236
- Pxn (paxillin): ISO PMID:16493410
- Ilkap (ILK associated serine/threonine phosphatase): ISO PMID:16493410
- Itgb2 (integrin subunit beta 2): ISO PMID:12297042; ISO PMID:17543136
- Fermt1 (FERM domain containing kindlin 1): ISO PMID:23860236
- Apbb1ip (amyloid beta precursor protein binding family B member 1 interacting protein): ISO PMID:18363565
- Lims1 (LIM zinc finger domain containing 1): ISO PMID:16493410
- Itgal (integrin subunit alpha L): ISO PMID:17543136; ISS PMID:12297042
- Itga4 (integrin subunit alpha 4): TAS PMID:11782963; ISO PMID:17543136
- Itgb1bp1 (integrin subunit beta 1 binding protein 1): ISO PMID:23719537; ISO PMID:23860236
- Flna (filamin A): ISO PMID:23719537
- Itga2b (integrin subunit alpha 2b): ISO PMID:17543136
- Itga6 (integrin subunit alpha 6): ISO PMID:17543136; ISS PMID:12297042

Identifier: PW:0000286
Parent terms: is a cell adhesion signaling pathway; is a mechanotransduction pathway
Child terms with annotated genes: altered integrin mediated signaling pathway (8)
